# intellectual developmental disorder, autosomal recessive 59

Organism: Homo sapiens
Source: GenCC gene-disease validity submissions

Genes (1):
- IMPA1 (inositol monophosphatase 1): limited (autosomal recessive, Ambry Genetics); limited (autosomal recessive, Labcorp Genetics (formerly Invitae)) PMID:26416544 PMID:28397838; moderate (autosomal recessive, PanelApp Australia) PMID:17460611 PMID:24554717

Identifier: MONDO:0015020
